Disease: autosomal recessive nonsyndromic deafness
Species: Rattus norvegicus
Database: Rat Genome Database disease ontology annotations
Description: A nonsyndromic deafness characterized by an autosomal recessive inheritance mode.
Identifier: DOID:0050565
Synonyms: autosomal recessive deafness; AUTOSOMAL RECESSIVE NON-SYNDROMIC SENSORINEURAL DEAFNESS TYPE DFNB; NON-SYNDROMIC AUTOSOMAL RECESSIVE HEARING LOSS
Parent terms: is a nonsyndromic deafness; is a autosomal recessive disease; is a sensorineural hearing loss
Child terms with annotated genes: autosomal recessive nonsyndromic deafness 125 (1); autosomal recessive nonsyndromic deafness 122 (1); autosomal recessive nonsyndromic deafness 123 (1); autosomal recessive nonsyndromic deafness 117 (1); autosomal recessive nonsyndromic deafness 119 (1); autosomal recessive nonsyndromic deafness 120 (1); autosomal recessive nonsyndromic deafness 121 (1); autosomal recessive nonsyndromic deafness 124 (1); autosomal recessive nonsyndromic deafness 106 (2); autosomal recessive nonsyndromic deafness 107 (1); autosomal recessive nonsyndromic deafness 108 (1); autosomal recessive nonsyndromic deafness 101 (1); autosomal recessive nonsyndromic deafness 102 (1); autosomal recessive nonsyndromic deafness 103 (1); autosomal recessive nonsyndromic deafness 104 (2); autosomal recessive nonsyndromic deafness 12 (3); autosomal recessive nonsyndromic deafness 15 (1); autosomal recessive nonsyndromic deafness 16 (1); autosomal recessive nonsyndromic deafness 18A (2); autosomal recessive nonsyndromic deafness 18B (1); autosomal recessive nonsyndromic deafness 1A (4); autosomal recessive nonsyndromic deafness 1B (2); autosomal recessive nonsyndromic deafness 2 (1); autosomal recessive nonsyndromic deafness 21 (1); autosomal recessive nonsyndromic deafness 22 (1); autosomal recessive nonsyndromic deafness 23 (1); autosomal recessive nonsyndromic deafness 24 (1); autosomal recessive nonsyndromic deafness 25 (1); autosomal recessive nonsyndromic deafness 26 (1); autosomal recessive nonsyndromic deafness 28 (3); autosomal recessive nonsyndromic deafness 29 (1); autosomal recessive nonsyndromic deafness 3 (4); autosomal recessive nonsyndromic deafness 30 (1); autosomal recessive nonsyndromic deafness 31 (1); autosomal recessive nonsyndromic deafness 32 (1); autosomal recessive nonsyndromic deafness 35 (1); autosomal recessive nonsyndromic deafness 36 (1); autosomal recessive nonsyndromic deafness 37 (1); autosomal recessive nonsyndromic deafness 39 (1); autosomal recessive nonsyndromic deafness 4 (8); autosomal recessive nonsyndromic deafness 42 (1); autosomal recessive nonsyndromic deafness 44 (1); autosomal recessive nonsyndromic deafness 48 (1); autosomal recessive nonsyndromic deafness 49 (1); autosomal recessive nonsyndromic deafness 53 (1); autosomal recessive nonsyndromic deafness 59 (1); autosomal recessive nonsyndromic deafness 6 (1); autosomal recessive nonsyndromic deafness 61 (1); autosomal recessive nonsyndromic deafness 66 (1); autosomal recessive nonsyndromic deafness 67 (1); autosomal recessive nonsyndromic deafness 68 (1); autosomal recessive nonsyndromic deafness 7 (2); autosomal recessive nonsyndromic deafness 70 (1); autosomal recessive nonsyndromic deafness 74 (1); autosomal recessive nonsyndromic deafness 76 (1); autosomal recessive nonsyndromic deafness 77 (1); autosomal recessive nonsyndromic deafness 79 (1); autosomal recessive nonsyndromic deafness 8 (1); autosomal recessive nonsyndromic deafness 84A (1); autosomal recessive nonsyndromic deafness 84B (1)
Evidence codes: ISO sequence orthology; ISS sequence or structural similarity

Genes annotated directly (26):
- Adgrv1 (adhesion G protein-coupled receptor V1): ISO from ClinVar PMID:25741868
- Atp6v1b1 (ATPase H+ transporting V1 subunit B1): ISS from MouseDO
- Bsnd (barttin CLCNK type accessory subunit beta): ISO from ClinVar PMID:11734858
- Cdh23 (cadherin-related 23): ISO from ClinVar PMID:11090341; ISO PMID:17850630
- Dysf (dysferlin): ISO from ClinVar PMID:28492532
- Eps8 (EGFR pathway substrate 8, signaling adaptor): ISO from ClinVar PMID:25741868
- Fmn1 (formin 1): ISO from ClinVar PMID:25741868
- Gjb2 (gap junction protein, beta 2): ISO from ClinVar PMID:10204859
- Ildr1 (immunoglobulin-like domain containing receptor 1): ISO from ClinVar PMID:21255762
- Lhfpl5 (LHFPL tetraspan subfamily member 5): ISO from ClinVar PMID:16459341
- Mpzl2 (myelin protein zero-like 2): ISO from ClinVar PMID:25741868
- Msrb3 (methionine sulfoxide reductase B3): ISO from ClinVar PMID:25741868
- Myo15a (myosin XVA): ISO from ClinVar PMID:25373420
- Myo7a (myosin VIIA): ISO from ClinVar PMID:10094549
- Otoa (otoancorin): ISO from ClinVar PMID:24033266
- Otof (otoferlin): ISO from ClinVar PMID:12525542; ISO PMID:17967520
- Pdzd7 (PDZ domain containing 7): ISO from ClinVar PMID:20440071
- Pjvk (pejvakin): ISO from ClinVar PMID:17301963
- Ptprq (protein tyrosine phosphatase, receptor type, Q): ISO from ClinVar PMID:25741868
- Slc26a4 (solute carrier family 26 member 4): ISO from ClinVar PMID:10874637
- Tmc1 (transmembrane channel-like 1): ISO from ClinVar PMID:11850618
- Tmie (transmembrane inner ear): ISO from ClinVar PMID:30311386
- Tmprss3 (transmembrane serine protease 3): ISO from ClinVar PMID:11137999
- Triobp (TRIO and F-actin binding protein): ISO from ClinVar PMID:24033266
- Ush1c (USH1 protein network component harmonin): ISO from ClinVar PMID:10973247
- Ush1g (USH1 protein network component sans): ISO from ClinVar PMID:25741868

Genes annotated directly: ISO from ClinVar (11):
- Clic5 (CLIC family member 5)
- Espn (espin)
- Gipc3 (GIPC PDZ domain containing family, member 3)
- Gpsm2 (G-protein signaling modulator 2)
- Grxcr1 (glutaredoxin and cysteine rich domain containing 1)
- Marveld2 (MARVEL domain containing 2)
- Myo6 (myosin VI)
- Otog (otogelin)
- Pcdh15 (protocadherin related 15)
- Togaram2 (TOG array regulator of axonemal microtubules 2)
- Tprn (taperin)

Further genes annotated to more specific terms (69):
- Adcy1 (adenylate cyclase 1)
- Afg2b (AAA ATPase AFG2B)
- Atp2b2 (ATPase plasma membrane Ca2+ transporting 2)
- Bdp1 (BDP1 general transcription factor IIIB subunit)
- C20h10orf105 (similar to human chromosome 10 open reading frame 105)
- Cabp2 (calcium binding protein 2)
- Cdc14a (cell division cycle 14A)
- Ceacam16 (CEA cell adhesion molecule 16, tectorial membrane component)
- Cep135 (centrosomal protein 135)
- Cib2 (calcium and integrin binding family member 2)
- Cldn14 (claudin 14)
- Cldn9 (claudin 9)
- Clrn2 (clarin 2)
- Coasy (Coenzyme A synthase)
- Coch (cochlin)
- Col11a2 (collagen type XI alpha 2 chain)
- Coq8a (coenzyme Q8A)
- Cryl1 (crystallin, lambda 1)
- Dcdc2a (doublecortin domain containing 2a)
- Diaph1 (diaphanous-related formin 1)
- Elmod3 (ELMO domain containing 3)
- Eps8l2 (EPS8 signaling adaptor L2)
- Esrp1 (epithelial splicing regulatory protein 1)
- Esrrb (estrogen-related receptor beta)
- Foxi1 (forkhead box I1)
- Gab1 (GRB2-associated binding protein 1)
- Gas2 (growth arrest-specific 2)
- Gjb3 (gap junction protein, beta 3)
- Gjb6 (gap junction protein, beta 6)
- Gpr156 (G protein-coupled receptor 156)
- Grap (GRB2-related adaptor protein)
- Grxcr2 (glutaredoxin and cysteine rich domain containing 2)
- H1f4 (H1.4 linker histone, cluster member)
- Hgf (hepatocyte growth factor)
- Kars1 (lysyl-tRNA synthetase 1)
- Kcnj10 (potassium inwardly-rectifying channel, subfamily J, member 10)
- Kifbp (kinesin family binding protein)
- Lmna (lamin A/C)
- Loxhd1 (lipoxygenase homology PLAT domains 1)
- Met (MET proto-oncogene, receptor tyrosine kinase)
- Minar2 (membrane integral NOTCH2 associated receptor 2)
- Myo3a (myosin IIIA)
- Nars2 (asparaginyl-tRNA synthetase 2, mitochondrial)
- Otogl (otogelin-like)
- Pax3 (paired box 3)
- Pkhd1l1 (PKHD1 like 1)
- Pnpt1 (polyribonucleotide nucleotidyltransferase 1)
- Ppip5k2 (diphosphoinositol pentakisphosphate kinase 2)
- Rai1 (retinoic acid induced 1)
- Rdx (radixin)
- Ripor2 (RHO family interacting cell polarization regulator 2)
- Ror1 (receptor tyrosine kinase-like orphan receptor 1)
- S1pr2 (sphingosine-1-phosphate receptor 2)
- Serpinb6a (serpin family B member 6A)
- Slc17a8 (solute carrier family 17 member 8)
- Slc26a5 (solute carrier family 26 member 5)
- Slc52a2 (solute carrier family 52 member 2)
- Spns2 (SPNS lysolipid transporter 2, sphingosine-1-phosphate)
- Strc (stereocilin)
- Stx4 (syntaxin 4)
- Syne4 (spectrin repeat containing nuclear envelope family member 4)
- Tbc1d24 (TBC1 domain family, member 24)
- Tecta (tectorin alpha)
- Tmem132e (transmembrane protein 132E)
- Tmtc4 (transmembrane O-mannosyltransferase targeting cadherins 4)
- Trio (trio Rho guanine nucleotide exchange factor)
- Tspear (thrombospondin-type laminin G domain and EAR repeats)
- Wbp2 (WW domain binding protein 2)
- Whrn (whirlin)
